NAF1 (Saccharomyces cerevisiae): relations recorded in curated interaction databases

NAF1 interacts with ADH2 (IntAct) [PMID 14690591]; ADH3 (IntAct) [PMID 14690591]; ADH6 (IntAct) [PMID 14690591]; ARR3 (IntAct) [PMID 14690591]; BDH1 (IntAct) [PMID 14690591]; CCR4 (BioGRID) [PMID 29158339]; COQ9 (IntAct) [PMID 14690591]; COX11 (IntAct) [PMID 14690591]; DCP1 (BioGRID) [PMID 15798213]; DDI2 (IntAct) [PMID 14690591]; EDC3 (IntAct) [PMID 14690591]; EMC3 (IntAct) [PMID 14690591]; ENO1 (IntAct) [PMID 14690591]; FPR3 (IntAct) [PMID 14690591]; FRS2 (IntAct) [PMID 14690591]; GAB1 (IntAct) [PMID 14690591]; GAR1 (IntAct/BioGRID) [PMID 12242285, 14690591, 15798213, 17612558]; GAS5 (IntAct) [PMID 14690591]; GET4 (IntAct) [PMID 14690591]; HMX1 (IntAct) [PMID 14690591]; IMD4 (BioGRID) [PMID 15798213]; LSM8 (IntAct) [PMID 14690591]; MED11 (IntAct) [PMID 14690591]; MLC1 (IntAct) [PMID 14690591]; MOB2 (IntAct) [PMID 14690591].
NAF1 interacts with MRC1 (IntAct) [PMID 14690591]; MRPL10 (IntAct) [PMID 14690591]; MRPL13 (IntAct) [PMID 14690591]; MRPL16 (IntAct) [PMID 14690591]; NET1 (BioGRID) [PMID 15798213]; NFS1 (IntAct) [PMID 14690591]; NHP2 (IntAct/BioGRID) [PMID 11283351, 12242285, 12515383, 14690591, 15798213, 17612558 and 1 more]; NOP10 (IntAct/BioGRID) [PMID 12242285, 15798213, 17612558, 18719252]; NOP56 (BioGRID) [PMID 15798213]; NOP58 (IntAct/BioGRID) [PMID 14690591, 15798213]; PCF11 (IntAct) [PMID 14690591]; PRM1 (IntAct) [PMID 14690591]; RPL10 (BioGRID) [PMID 15798213]; RPL13A (BioGRID) [PMID 15798213]; RPL27A (BioGRID) [PMID 15798213]; RPL28 (BioGRID) [PMID 15798213]; RPL3 (BioGRID) [PMID 15798213]; RPL32 (BioGRID) [PMID 15798213]; RPL36A (BioGRID) [PMID 15798213]; RPL5 (BioGRID) [PMID 15798213]; RPL7A (BioGRID) [PMID 15798213]; RPS15 (BioGRID) [PMID 15798213]; RPS17A (BioGRID) [PMID 15798213]; RPS17B (BioGRID) [PMID 15798213]; RPS2 (BioGRID) [PMID 15798213].
NAF1 interacts with RPS3 (BioGRID) [PMID 15798213]; RPS5 (BioGRID) [PMID 15798213]; RRN3 (IntAct) [PMID 14690591]; SHQ1 (IntAct/BioGRID) [PMID 11283351, 12228251, 14690591]; SMC4 (IntAct) [PMID 14690591]; SSA1 (IntAct/BioGRID) [PMID 14690591, 15798213]; SSA2 (BioGRID) [PMID 15798213]; STP1 (IntAct) [PMID 14690591]; SUB1 (BioGRID) [PMID 15798213]; SWI5 (IntAct) [PMID 14690591]; TAF10 (IntAct) [PMID 14690591]; TAF3 (IntAct) [PMID 14690591]; TAF5 (IntAct) [PMID 14690591].